nicotinamide phosphoribosyltransferase activity
Homo sapiens, Gene Ontology annotations

Catalysis of the reaction: diphosphate + nicotinamide mononucleotide = 5-phospho-alpha-D-ribose 1-diphosphate + H+ + nicotinamide.

Identifier: GO:0047280
Parent terms: is a pentosyltransferase activity
Aspect: molecular function
Evidence codes: IBA biological aspect of ancestor; IEA electronic annotation; IMP mutant phenotype; ISS sequence or structural similarity; TAS traceable author statement

Genes annotated directly (1):
- NAMPT (nicotinamide phosphoribosyltransferase): enables, IMP (part of inflammatory response; occurs in aortic smooth muscle cell) PMID:19727662; TAS; IEA; ISS; 1 more
